# layer 1 of CCx

Organism: Mus musculus
Source: Enrichr library Allen Brain Atlas
Set type: genes expressed above or below the brain average in a brain structure
Resource: http://www.brain-map.org/

Up-regulated or higher (301):
Abca13, Acbd7, Adam20, Adcy8, Adgra1, Agmo, Agr2, Alas2, Amhr2, Angpt4, Angptl7, Ankk1, Antxr1, Arfip1, Arhgap29, Arrdc5, Asb9, Ascl2, Atp7b, Atpsckmt, Atrx, B3gat2, Barhl1, Bpifb2, Btnl9,
C17ORF53, C19ORF18, C1qb, C2cd4a, C2cd4c, C2ORF73, C4ORF36, Cacna2d4, Casq1, CCDC169-SOHLH2, Ccin, Cd209b, Cd3g, Cdc25b, Cdca3, Cdh1, Cdk15, Cdk2, Cecr2, Cenpp, Chchd4, Cidea, Ciita, Clec5a, Clu,
Col1a2, Col5a1, Col8a1, Cop1, Cort, Cplx3, Ctps1, Ctrc, Cxcl14, Cxcl2, CXORF65, Cxxc4, Cyb5r2, Cyth4, Dcst1, Dennd4c, Dhrs1, Dkk3, Dkkl1, Dlx4, Dnhd1, Dydc1, Egflam, Epgn, Fam161a,
Fam162b, Fat4, Fbxl7, Fcgbp, Foxf1, Frem2, Fxyd4, Fyb2, Gabrr1, Gabrr2, Gale, Gc, Gdf15, Gli3, Gnrhr, Gpr161, Gpr19, Gpr33, Gstm1, Gucy2f, Gys2, H2az2, Hdac10, Hnf1a, Hnf4g,
Hpx, Hsd11b1, Icam1, Id1, Ifng, Igfals, Il2ra, Il6, Ino80d, Inpp5d, Iqcf5, Iqgap1, Kcnd1, KIAA0040, KIAA1462, Klf6, Klkb1, Klrg2, Kremen2, Krtap15-1, Lamc2, Lcn2, Lims2, Tgs1, LOC101928761,
LOC728637, Lvrn, Lypd6, Mall, Marchf9, Mat1a, Mei1, Mei4, Mettl4, Mier3, Mmp10, Mmp14, Mpl, MRGPRX4, Msr1, Mst1r, Mtus2, Mybl1, Mycbp, Myo1a, Ndst3, Nedd9, Neurl2, Neurod6, Neurog1,
Nfix, Nhej1, Nherf4, Nlrp12, Npm3, Npnt, Nr0b1, Nsl1, Ntsr2, Ogg1, Oplah, Or13j1, Or1b1, Or1d2, OR1L6, Or2v2, OR3A3, Or4n5, Or4q3, Or51i2, Or52h1, Or56a4, Or6n1, OR8H1, Or9a2,
Osmr, Otoa, P2rx2, Papln, Pard6a, Parm1, Parp12, Pdcd1lg2, Pde3a, Pde6c, Pdlim1, Phf2, Pigc, Pigl, Pim3, Pkhd1l1, Pkib, Pla2g1b, Polg2, Ppara, Ppid, Ppil1, Prss27, Prss50, Prss58,
Ptchd3, Ptges3l, Pygl, Pygm, Qrich2, Rad1, Rb1, Rbbp9, Rdm1, Rgs13, Rhcg, Rnf111, Rnf144a, Rnf186, Rorb, Rptn, Rxfp1, Samd11, Sash3, Satb1, Scai, Scn9a, Sema4c, Six5, Sla2,
Slc10a1, Slc14a2, Slc15a1, Slc16a3, Slc16a5, Slc17a4, Slc22a6, Slc24a1, Slc28a1, Slc2a2, Smad5, Smarca4, Smc4, Sox14, Sox17, Sp1, Spesp1, Spopl, Sprr3, Srd5a1, Srpk3, Stag2, Stat4, Stx3, Syk,
Sypl2, Taf12, Tbc1d30, Tbx22, Teddm1a, Tes, Tex11, Tfcp2l1, Tg, Tktl2, Tlcd2, Tle4, Tlr3, Tmem168, Tmem44, Tmprss11a, Tmprss12, Tnfrsf13c, Tnfrsf14, Top2b, Tox, Trhde, TRIM6-TRIM34, Tshz2, Ttk,
Twist2, Ubl4b, Ubqln2, Unc13c, Usp51, Vezf1, Wdr72, Wdr73, Wfdc8, Wnt10a, Yes1, Zbtb16, Zcchc24, Zdhhc11, Zfp260, Zfp41, Zfp64, Zfp74, Zfpm2, Zic5, ZNF471, ZNF558, ZNF726, Zpbp, Zscan10,
Zswim5

Down-regulated or lower (300):
Enox2, Cacng4, Ndufaf1, Lcmt1, B3gnt8, Arhgap22, C14ORF37, Eps15l1, Dbnl, Bcl7c, Haus8, Tbrg4, Mettl6, Meltf, Rtl5, L2hgdh, Sgpp1, Hdac6, Nynrin, Slc5a3, Snx8, Grid2ip, Arhgef16, Jmjd8, Syt4,
Lmbr1l, E4f1, Trim24, Atg4a, Os9, Scand1, Mmp11, Polr3e, Mip, Mep1a, Slbp, Adamts19, Slc38a10, C19ORF47, Kcnj13, NAT6, Kcnk16, Zfp654, Frmd4a, Crat, Vps72, Eno4, Pcdh17, Col11a1, Gpr45,
Zfp521, Tmlhe, Txndc5, Cfap68, C16ORF92, Rin2, Nfkbie, Adamts12, Arhgap36, Morc3, Bag2, C10ORF11, Abcd4, Itgb1bp1, Scrib, Adat1, Tbc1d4, Lias, Ngb, Srbd1, Ldhd, Gls, Rpl18a, Mrps23, Ptgr2,
Hlcs, Slc45a3, Vat1, Mepe, Ostc, Rad54l, Gtf2h2, Asf1b, Ccrl2, Tppp3, Ercc4, Ggt1, Poc5, Lgals8, Comtd1, Nherf2, Dhx40, Prelid3b, Akr1b10, Mical2, Kcnk13, Glo1, Pabpc4, C1ql4, Trpc7,
Tmem186, Mkrn1, Gsr, Apoc2, Cacng5, Clptm1l, Spag1, Osgin1, Nol11, Dhrs7, Rgs10, Tbck, Wipf1, Proz, Spryd4, Mvd, Zfp423, Cd8b1, Pttg1ip, Larp1, Pag1, Cda, Zzef1, Ttll12, Pcmtd1,
Paics, Tex261, Mrps12, C5ORF52, Mlxipl, Apom, Bbox1, Gal, Odf2l, Coq8b, Wdr43, Pglyrp2, Ublcp1, Pfdn1, Fam162a, Rfk, Snx20, Mpnd, Ncapg, Fbln7, Etnk2, Adrm1, Crabp1, Hinfp, Cfb,
Ipo13, Kifc1, Pfdn2, Ift52, Dctd, Lyzl1, Vps54, Snrnp27, Slc16a4, Cgrrf1, Magel2, Tacr3, ZNF623, Ubxn11, Rabl2, Rps12, Nsfl1c, Gtf3c5, Dlk1, Amdhd2, Eif2b3, Rnpc3, Tcta, Tspan4, Jaml,
Cdo1, Dnajb4, Cxcl16, Entpd3, Hsd17b13, Mapk15, Bid, Rcsd1, Zfp750, Tmed4, Ret, Ano6, Col2a1, Mrps28, Ccl19, Calb2, Foxb1, Bahcc1, Ccdc137, Adm, Tmem9b, Cep120, Wdr18, Slc26a8, C1ORF85,
Thoc3, Nol3, Zfp691, Slc25a10, Pcyt1b, Slc41a3, Carm1, Zxdc, Fzd8, S100b, Hpcal1, Aimp2, Prss56, Rbm11, Nsmce1, Ppp2r2b, Shq1, Zdhhc20, Kcnv2, Slc29a1, Tsfm, Ascc2, Gmps, Mreg, Abhd5,
Col4a2, Sema7a, Ankrd13d, C2ORF68, Uso1, Haus4, Usp16, C3ORF52, Nsun5, Sfrp2, Abca7, P4ha2, Ddah2, Scarb1, Pnpo, Spry1, Ssr4, Epha8, Dhrs13, Dhcr7, Krtcap2, Sell, Ampd2, Capza1, Nle1,
Idnk, Negr1, Bfar, Rps13, Ankrd6, Dpf2, Kctd9, Fbxo10, Grb10, Dhrs11, Bbs7, Suv39h2, Radil, Ttc12, Dynlt4, Fabp5, Lsm2, Slc33a1, Hcrtr1, Rcc1, Bub1, UGT1A3, Marchf2, Crtc2, Hacd1,
Ppcs, Rec8, Nudt21, Acads, Ankmy2, Hmx3, Plbd1, C3ORF38, Klhl15, Heg1, Naa16, Lig1, Dnaja4, Accs, Polr3c, Tbxas1, Pofut2, Crp, Zc3h8, Sbsn, Marco, Kcne2, Fbp2, Mid1, C8ORF4
